# Actin/actin-like conserved site

Organism: Homo sapiens
Source: Harmonizome dataset InterPro Predicted Protein Domain Annotations
Set type: protein domain
Association: protein-protein domain associations by sequence similarity to domain signatures
Measurement: association by computational motif search

Genes (18):
ACTBL2, ACTR1A, POTEF, ACTR3B, ACTG2, ACTG1, POTEI, ACTB, ACTR2, ACTRT3, ACTR3, ACTA2, POTEE, ACTC1, ACTA1, ACTRT2, ACTR1B, POTEJ

Link: https://www.ebi.ac.uk/interpro/entry/IPR020902
